ZNF284 (zinc finger protein 284)
Homo sapiens, ChEA3 tissue library, muscle

Content: genes co-expressed with the factor in samples of this tissue

Co-expressed genes (300):
USP8, TOR1AIP2, ZNF225, ZNF426, TTC39B, SLC38A6, EIF4E, NAPG, ZNF766, FAM151B, CCDC90B, CASP8, KRABD5, ZNF224, ALG14, PUS7L, ZNF585B, CNOT2, SLC30A4, ZFP14, FER, EFCAB11, ZNF829, ALPK1, ZNF37A,
ZNF557, INTS6, PGBD4, CACNA1A, TFPI, GPALPP1, CCDC144BP, RNASEL, ZNF780A, POFUT3, CCDC171, RSPRY1, TYW5, STXBP4, ZNF439, ZNG1F, ZNF37BP, ALG11, PPIP5K2, ZNF470, ZNF347, TMEM68, CPSF2, MARVELD2, ZNF487,
MTAP, ZNF527, ZNF667, GDPGP1, SLC35D4, EFHC1, CA5B, RUFY2, ZNF419, ZNF26, MPLKIP, ZNF562, DNAI4, GDAP2, TBCK, TBC1D32, IQCF3, GK5, GPATCH2, CEP57L1, SLC35A3, THUMPD1, DNAL1, METTL8, ZNF121,
CLN5, DZANK1, FBXO22, TPK1, ZNF773, MAP3K13, DCLRE1C, DRC9, CCL28, PIK3C3, RFTN2, AFG2A, CEP162, FAM120C, WDR5B, SFT2D2, WFDC11, ZNF490, ACSBG1, PGBD2, ZFP82, KIAA0825, TRIM4, STK3, ZNF583,
ZNF585A, ANGEL2, IRAK1BP1, ZNF480, SPTLC3, NEGR1, SCD5, ANKUB1, UGGT2, KCNMB3, LRRC57, GVQW1, ZNF717, TEX9, MMS22L, ZNF660, NME7, DDHD1, C12orf60, FAM227A, QTRT2, TRPM3, PDE6A, LCLAT1, USP33,
MOSPD2, PATL2, RPGRIP1L, CCDC144A, CEP152, SLC22A11, ZNF101, SLC33A1, ZNF791, KIN, ZNF506, ZNF765, TMEM154, FERRY3, FBXL20, CD3G, ZNF570, DNAJC10, CCDC144CP, MTRFR, FOXL2NB, NANOGP1, XAF1, CCDC30, GCSAML,
PDE12, POC1B, CEP43, SLC27A5, TEX35, FBXL2, BROX, RP11-44F14.1, FCRL5, ZNF665, ZNF200, ZNF493, ZNG1A, LINS1, GFI1B, GOLGA2P11, ZNF365, SDCCAG8, RPL23AP82, KCNJ15, SRD5A1, NAALADL2, PCDHB1, RAD51D, CEP126,
ZNF546, GLB1L3, RP11-226E21.4, NOPCHAP1, ODF2L, GSTO2, RP11-386I23.1, OR7D2, PLEKHA3, INTU, C2orf81, NIBAN3, RP11-646I6.3, CYP2C9, DNAH7, PRDM9, ZNF788P, ZNF621, SLC13A5, RP11-111M22.2, MARVELD3, HELB, BEND6, C10orf53, CCDC148,
PRDM5, FBXO15, TPH2, MCM9, POU5F2, ANXA13, LTO1, DELEC1, RP11-749H20.3, AC000367.1, ALG9, ZC3H12D, GTPBP10, SMAD2, CCDC169, SLFN12L, METTL6, ZNF81, ATXN3, TIGD1, RP11-307A17.2, RNFT2, CCNB3P1, PLEKHD1, CCDC122,
TPTE2P2, SYT5, CCR4, SPINK9, ZNF525, CFAP69, MACC1, ELAPOR1, PPP5D1P, WHAMMP3, RGSL1, BBIP1, FMO5, AP3B2, CATSPERT, C4orf17, RP11-169L17.3, ZNF70, CHMP1B2P, AXDND1, ADGRF1, MTO1, SPATA1, SPATA6L, ZNF285,
ZNF382, LECT2, CFL1P1, C12orf76, RILPL2, SPEF2, ADAM32, TMC2, RP11-124L9.2, RPAP2, TRAPPC3L, MYO3B, ZNF221, NXNL2, ADH4, WHAMMP2, IYD, ZNF430, SHPRH, CYP2B6, ZNF571, SLC19A4P, ZNF675, AL023806.1, TRIM73,
ACSM2A, OLA1P3, P2RX4, BET1, RP11-203I2.2, FAM221A, DNTTIP2, NOX5, RP11-74M13.4, ZNF471, FAM228B, TRNT1, IL5RA, HLA-L, KIF6, HLA-DQA1, ZNF528, ZSCAN30, FLVCR1, KCNE4, POTEC, INIP, PLA2G4D, CHP2, KYNU
